Organism: Homo sapiens
Source: miEAA, miRTarBase mature

microRNAs (1):
- hsa-miR-26b-5p

microRNA set: FOLH1
